Structure: fertilized egg
Species: Drosophila melanogaster
Database: Alliance of Genome Resources curated wild-type expression
Description: Egg that has been fertilized by a sperm. Fertilization involves the entry, plasma membrane degradation, chromatin remodeling and pronuclear migration of the sperm (Loppin et al., 2015). This is the beginning of embryogenesis (Loppin et al., 2015).
Identifier: FBbt:00005288
Parent terms: is a egg; is a embryo

Genes expressed here (1):
- stau (staufen): (fertilized egg stage, RNA in situ) PMID:1712672
